GO term: negative regulation of leukocyte proliferation
Species: Mus musculus
Database: Gene Ontology annotations
Description: Any process that stops, prevents, or reduces the frequency, rate or extent of leukocyte proliferation.
Identifier: GO:0070664
Synonyms: down regulation of leukocyte proliferation; down-regulation of leukocyte proliferation; downregulation of leukocyte proliferation
Parent terms: is a negative regulation of cell population proliferation; is a regulation of leukocyte proliferation
Regulates: negatively regulates leukocyte proliferation
Child terms with annotated genes: negative regulation of mononuclear cell proliferation (88); negative regulation of mast cell proliferation (2); negative regulation of osteoclast proliferation (2); negative regulation of macrophage proliferation (1)
Aspect: biological process
Evidence codes: IEA electronic annotation; IMP mutant phenotype; ISO sequence orthology

Genes annotated directly (3):
- Btk (Bruton agammaglobulinemia tyrosine kinase): involved in, ISO; IEA
- Ccl12 (C-C motif chemokine ligand 12): involved in, ISO
- Gstp1 (glutathione S-transferase, pi 1): involved in, IMP PMID:11408560

Further genes annotated to more specific terms (91):
- Casp3 (caspase 3)
- Pla2g2d (phospholipase A2, group IID)
- Foxp3 (forkhead box P3)
- Ndfip1 (Nedd4 family interacting protein 1)
- Crp (C-reactive protein, pentraxin-related)
- Fcgr2b (Fc receptor, IgG, low affinity IIb)
- Pawr (pro-apoptotic WT1 regulator)
- Sftpd (surfactant associated protein D)
- Ctla4 (cytotoxic T-lymphocyte-associated protein 4)
- Mad1l1 (MAD1 mitotic arrest deficient 1-like 1)
- Rc3h1 (RING CCCH (C3H) domains 1)
- Ripor2 (RHO family interacting cell polarization regulator 2)
- Tarm1 (T cell-interacting, activating receptor on myeloid cells 1)
- Cblb (Cbl proto-oncogene b)
- Xcl1 (chemokine (C motif) ligand 1)
- Pla2g5 (phospholipase A2, group V)
- Ptpn6 (protein tyrosine phosphatase, non-receptor type 6)
- Clec4g (C-type lectin domain family 4, member g)
- Btn2a2 (butyrophilin, subfamily 2, member A2)
- Il20rb (interleukin 20 receptor beta)
- Slc4a2 (solute carrier family 4 (anion exchanger), member 2)
- Marchf7 (membrane associated ring-CH-type finger 7)
- Atm (ataxia telangiectasia mutated)
- Vsir (V-set immunoregulatory receptor)
- Pdcd1lg2 (programmed cell death 1 ligand 2)
- Lyn (Lyn proto-oncogene, Src family tyrosine kinase)
- Vtcn1 (V-set domain containing T cell activation inhibitor 1)
- Tnfrsf13b (tumor necrosis factor receptor superfamily, member 13b)
- Spn (sialophorin)
- Gnrh1 (gonadotropin releasing hormone 1)
- Btla (B and T lymphocyte associated)
- Scgb1a1 (secretoglobin, family 1A, member 1)
- Prnp (prion protein)
- Slfn1 (schlafen 1)
- Pde5a (phosphodiesterase 5A, cGMP-specific)
- Ido1 (indoleamine 2,3-dioxygenase 1)
- Prkar1a (protein kinase, cAMP dependent regulatory, type I, alpha)
- Prdm1 (PR domain containing 1, with ZNF domain)
- Ptpn11 (protein tyrosine phosphatase, non-receptor type 11)
- Pla2g2f (phospholipase A2, group IIF)
- Cd24a (CD24a antigen)
- Pkn1 (protein kinase N1)
- Sdc4 (syndecan 4)
- Il4i1 (interleukin 4 induced 1)
- Tgfb1 (transforming growth factor, beta 1)
- Gpnmb (glycoprotein (transmembrane) nmb)
- Lrrc32 (leucine rich repeat containing 32)
- Glmn (glomulin, FKBP associated protein)
- Laptm5 (lysosomal-associated protein transmembrane 5)
- Vsig4 (V-set and immunoglobulin domain containing 4)
- Cebpb (CCAAT/enhancer binding protein beta)
- Cd274 (CD274 antigen)
- Il2ra (interleukin 2 receptor, alpha chain)
- Cd300a (CD300A molecule)
- Grem1 (gremlin 1, DAN family BMP antagonist)
- Ceacam1 (CEA cell adhesion molecule 1)
- Inpp5d (inositol polyphosphate-5-phosphatase D)
- Lst1 (leukocyte specific transcript 1)
- Tmem131l (transmembrane 131 like)
- Phf7 (PHD finger protein 7)
- Sox11 (SRY (sex determining region Y)-box 11)
- Scrib (scribbled planar cell polarity)
- Enpp3 (ectonucleotide pyrophosphatase/phosphodiesterase 3)
- Crtam (cytotoxic and regulatory T cell molecule)
- Il2 (interleukin 2)
- Arg2 (arginase type II)
- Il10 (interleukin 10)
- Havcr2 (hepatitis A virus cellular receptor 2)
- Tnfrsf21 (tumor necrosis factor receptor superfamily, member 21)
- Tnfrsf14 (tumor necrosis factor receptor superfamily, member 14 (herpesvirus entry mediator))
- Bmp4 (bone morphogenetic protein 4)
- H2-Aa (histocompatibility 2, class II antigen A, alpha)
- Arg1 (arginase, liver)
- Lgals9 (lectin, galactose binding, soluble 9)
- Peli1 (pellino 1)
- Tyrobp (TYRO protein tyrosine kinase binding protein)
- Zc3h12d (zinc finger CCCH type containing 12D)
- Shh (sonic hedgehog signaling molecule)
- Il33 (interleukin 33)
- Erbb2 (erb-b2 receptor tyrosine kinase 2)
- Dlg5 (discs large MAGUK scaffold protein 5)
- Cdkn2a (cyclin dependent kinase inhibitor 2A)
- Zbtb7b (zinc finger and BTB domain containing 7B)
- Gal (galanin and GMAP prepropeptide)
- Foxj1 (forkhead box J1)
- Cd44 (CD44 antigen)
- Itch (itchy, E3 ubiquitin protein ligase)
- Dlg1 (discs large MAGUK scaffold protein 1)
- Ihh (Indian hedgehog)
- Twsg1 (twisted gastrulation BMP signaling modulator 1)
- Cd276 (CD276 antigen)
